Chlamydia pneumonia
Rattus norvegicus, Rat Genome Database disease ontology annotations

A bacterial pneumonia has material basis in Chlamydia pneumoniae.

Identifier: DOID:0040083
Synonyms: Chlamydial Pneumonia; Chlamydial Pneumonias; chlamydophila pneumonia; chlamydophila pneumonias
Parent terms: is a chlamydia; is a bacterial pneumonia; is a Chlamydophila Infections
Evidence codes: ISO sequence orthology

Genes annotated directly (6):
- Cd274 (CD274 molecule): ISO PMID:26378990
- Ido1 (indoleamine 2,3-dioxygenase 1): ISO PMID:31249813
- Ido2 (indoleamine 2,3-dioxygenase 2): ISO PMID:31249813
- Nos2 (nitric oxide synthase 2): ISO PMID:31249813
- Pdcd1 (programmed cell death 1): ISO PMID:26378990
- Pik3cd (phosphatidylinositol-4,5-bisphosphate 3-kinase, catalytic subunit delta): severity, ISO PMID:29893841
